Endomyocardial fibrosis
Homo sapiens, Enrichr library Rare Diseases AutoRIF Gene Lists

Set type: genes associated with a disease
Resource: https://amp.pharm.mssm.edu/geneshot/

Genes (119):
MMP9, MALL, MARS1, TPM1, THBS1, PDGFRA, MMP1, CXCL12, VEGFA, KIT, NODAL, ANG, CEL, MVD, SRI, CD163, NOS2, AGTR2, HFE, TNF, NAV1, EPCAM, MTOR, VIP, EFS,
CYBB, REN, SMAD2, JAK2, TGFB3, NLRP3, CYP11B1, ACTA2, CD69, COL3A1, HBA1, ICAM1, TTPA, CRP, ADM, MAL, PAH, NOX4, CA2, SMAD3, SPP1, TNNT2, ADRB1, HIF1A, STAT6,
ACE, CCL2, CD68, HMOX1, CASP3, PCNA, PTS, MYH7, MSC, BID, SCD, TF, FIP1L1, TG, CXCR4, SPARC, NOS3, C3, PVR, IDE, MIP, STAT3, SP1, LGALS3, SCN5A,
PDGFRB, TANK, TIMP2, COIL, TRPM7, MMP2, GAL, ITCH, CD4, MVP, POLE, EGFR, CCN2, DCN, RHD, PTGS2, TGFB1, BAX, AIDA, TGFB2, GLS, CD34, LMNA, FOS, CAD,
IL10, RELA, FAS, CYP2J2, TIMP1, EMB, PIP, CCN1, RHOA, RAC1, BAD, AGER, NOD1, RHO, TPM3, POSTN, FGF2, CYP11B2, IL18
